Organism: Macaca mulatta
Source: Gene Ontology annotations
Aspect: biological process
Evidence codes: IEA electronic annotation

Genes annotated directly (1):
- SLC15A4 (solute carrier family 15 member 4): involved in, IEA

GO term: L-histidine transmembrane export from vacuole
The directed movement of L-histidine out of the vacuole, across the vacuolar membrane.
Identifier: GO:0089708
Parent terms: is a amino acid transmembrane export from vacuole; is a L-histidine transmembrane transport; is a L-histidine transport; is a basic amino acid transmembrane transport
